DPM3-CDG
Homo sapiens, Orphanet rare diseases and associated genes

DPM3-CDG is an extremely rare form of CDG syndrome characterized clinically in the single reported case by muscle weakness, waddling gait and dilated cardiomyopathy.

Identifier: ORPHA:263494
Parent terms: is a Congenital disorder of glycosylation with dilated cardiomyopathy; is a Disorder of multiple glycosylation; is a Congenital disorder of glycosylation with neurological involvement; is a Congenital muscular dystrophy due to dystroglycanopathy; is a Rare syndromic intellectual disability without multiple congenital anomalies/dysmorphic syndrome

Associated genes (1):
- DPM3 (dolichyl-phosphate mannosyltransferase subunit 3, regulatory): disease-causing germline mutation(s), PMID:20301507
